Rorb
Mus musculus, miEAA, miRTarBase mature

microRNAs (18):
- mmu-miR-511-3p
- mmu-miR-466a-5p
- mmu-miR-466d-5p
- mmu-miR-3473a
- mmu-miR-185-5p
- mmu-miR-466k
- mmu-miR-297b-5p
- mmu-miR-882
- mmu-miR-466p-5p
- mmu-miR-297c-5p
- mmu-miR-466l-5p
- mmu-miR-466i-5p
- mmu-miR-1187
- mmu-miR-466e-5p
- mmu-miR-34b-5p
- mmu-miR-181a-5p
- mmu-miR-297a-5p
- mmu-miR-1198-5p
